Organism: Homo sapiens
Source: Probes & Drugs

Targets (18):
- ALPG (alkaline phosphatase, germ cell): biochemical pActivity 4.53
- ALPL (alkaline phosphatase, biomineralization associated): biochemical pActivity 4.1
- ATM (ATM serine/threonine kinase): biochemical pActivity 5.15
- BLM (BLM RecQ like helicase): biochemical pActivity 5.1
- DYRK1A (dual specificity tyrosine phosphorylation regulated kinase 1A): biochemical pActivity 5.79
- FFP: biochemical pActivity 4.1
- GAA (alpha glucosidase): biochemical pActivity 5.85
- IAP: biochemical pActivity 4.18
- KMT2A (lysine methyltransferase 2A): biochemical pActivity 4.45
- M18AAP: biochemical pActivity 5.55
- MEN1 (menin 1): biochemical pActivity 4.45
- MEX-5: biochemical pActivity 5.31
- POLB (DNA polymerase beta): biochemical pActivity 6.5
- POS-1: biochemical pActivity 4.79
- SAE1 (SUMO1 activating enzyme subunit 1): biochemical pActivity 5.92
- TAAR1 (trace amine associated receptor 1): cellular pActivity 6.19
- TGR: biochemical pActivity 4.65
- UBA2 (ubiquitin like modifier activating enzyme 2): biochemical pActivity 5.92

Compound: PD229858
